Gene list: ina
Species: Homo sapiens
Database: Harmonizome dataset GeneRIF Biological Term Annotations
Description: internexin neuronal intermediate filament protein, alpha. Neurofilaments are type IV intermediate filament heteropolymers composed of light, medium, and heavy chains. Neurofilaments comprise the axoskeleton and they functionally maintain the neuronal caliber. They may also play a role in intracellular transport to axons and dendrites. This gene is a member of the intermediate filament family and is involved in the morphogenesis of neurons. [provided by RefSeq, Jun 2009] (NCBI Entrez Gene Database, 9118)
Set type: biological term
Association: gene-biological term associations from literature-supported statements describing functions of genes
Measurement: association by literature curation

Genes (10):
- RANGRF (RAN guanine nucleotide release factor)
- SCN5A (sodium voltage-gated channel alpha subunit 5)
- INA (internexin neuronal intermediate filament protein alpha)
- INHA (inhibin subunit alpha)
- IDH1 (isocitrate dehydrogenase (NADP(+)) 1)
- MAPT (microtubule associated protein tau)
- SCN4A (sodium voltage-gated channel alpha subunit 4)
- SNTA1 (syntrophin alpha 1)
- MMP9 (matrix metallopeptidase 9)
- SCN1B (sodium voltage-gated channel beta subunit 1)
